Organism: Homo sapiens
Source: miEAA, NPInter precursor

microRNAs (2):
hsa-mir-6838, hsa-mir-107

microRNA set: PPP6R2
